GO term: quinone reductase (NADPH) activity
Species: Danio rerio
Database: Gene Ontology annotations
Description: Catalysis of the reaction: 2 a quinone + NADPH + H+ = 2 a 1,4-benzosemiquinone + NADP+.
Identifier: GO:0003960
Synonyms: NADPH:quinone reductase activity
Parent terms: is a NADPH dehydrogenase activity; is a oxidoreductase activity, acting on NAD(P)H, quinone or similar compound as acceptor
Aspect: molecular function
Evidence codes: IBA biological aspect of ancestor; IEA electronic annotation; ISS sequence or structural similarity

Genes annotated directly (2):
- vat1 (vesicle amine transport 1): enables, IEA; ISS
- cryz (crystallin, zeta (quinone reductase)): enables, IEA; IBA
